Transcription factor: ZNF22 (zinc finger protein 22)
Species: Homo sapiens
Database: ChEA3 tissue library, cervix
Content: genes co-expressed with the factor in samples of this tissue

Co-expressed genes (300):
ZNF43, INTS12, C3orf38, UCHL3, PRPF18, MRPS31, SLC8A1, RCAN3, LARP7, SMIM26, SYNJ2BP-COX16, LGALS8, ZNF404, TRAC, PIP4P2, IRAK3, RSU1, MOB1A, C21orf91, MNAT1, ZNF415, DHX29, TMEM128, CDC42EP3, MAP9,
BACH2, PRELID2, GASK1B, ROCK1, CHMP4A, MED4, MEF2C, RNF2, CWC15, CREB1, ZNF808, CTTNBP2NL, ZNF845, ZNF525, ZNF813, MACC1, DSE, HDAC9, APOBEC3F, LSM1, UBE2Q2, CDH6, ZNF468, NSFL1C, FABP5,
LASP1NB, LL22NC03-80A10.6, RNF14, DISC1, ZNF736, PAIP2, HDX, SLC9A9, EHHADH, ZNF718, IDS, PRKAG2, ZNF256, ZNF883, MKKS, ADAP2, FTCDNL1, ZNF32, MPEG1, CCDC146, MED6, CD96, NBDY, FAR2, GPN1,
SH3BGRL2, FABP5P7, APIP, ARAP2, COCH, GUCY1A1, SCEL, NCK2, COX20, PLD5, RAB18, SEPTIN7, TMEM144, RP11-255H23.2, LIMS3, CCDC74A, GABARAP, MED27, EBPL, AKT3, SLC38A6, ZNF625, CERS6, L3MBTL3, LAT,
EAF1, PCTP, MYL6, MOCS1, IVL, GATM, CTNNBIP1, PRSS3, IFNG, ERICH2, ZNF702P, HOXB2, LAP3, TMEM265, RP5-1099D15.1, NIN, FOXA2, P2RY1, ZNF254, UBE2L3, EIF4E2, MALL, XYLT1, PRDM2, ZNF91,
RAMAC, TUBBP5, GET1, PCDHA12, RP11-108M9.5, AKTIP, ZNF649, NRIP3, SPOPL, ZNF345, CAPN5, RPL23AP32, MAL2, CSNK1A1, MT1X, CRISPLD1, ARMCX4, MTURN, ZNF28, ARHGEF38, NLRP3P1, SLC18A2, LEF1, PIK3R1, EXO5,
CLCA3P, AC027612.6, TRDC, HYDIN, ANO1, PSMB9, LNX1, CALHM6, NXPE3, GNG2, CCND2, SNX18, CALM1, ZNF137P, TICAM2, ANKRD6, CPEB2, SCP2, MT1L, IFNAR2, FGF11, PLEKHO1, ADCY10P1, TTC5, MDP1,
RP11-611L7.2, ZNF600, PCED1B, PIK3R6, FSIP1, LRRC74BNL, THSD7A, SNAP23, GSTM5, NRP1, ADIPOQ, FOXN3, TMPRSS11BNL, RHEX, SUGT1, DGUOK, RAMP2, ZFP92, PABPC1P4, SRARP, ZFP90, MGAT2, UBE2Q2P1, ZNF761, CYP2U1,
SRP54-AS1, DPY19L4, HOXA3, RP11-214K3.25, SPECC1L-ADORA2A, SLC16A12, SIRPA, PRSS8, ZNF140, DPYD, ARL2BP, OGFRL1, ABTB3, TMF1, STARD13, ADAMTS7P4, TRPV2, ITGAL, ANXA4, FLG, RP11-605P22.1, THSD1, STX6, RP11-15H20.8, FAM161B,
KCNE3, BAALC, CHFR, MRPS6, RRN3P2, AGAP13P, OR1H1P, SH3BP1, ARMH4, CUBN, SERPINB8, RP11-794P6.2, ZCCHC18, SENP8, HMGB1, GJB4, FAM25BP, IFNWP19, TTC6, SAA2, RNASE4, EEF1DP2, NPIPA8, DDIT4L, CTXND1,
SUCLA2, ETNK2, TRGV4, YTHDF3, SASH3, APBA1, RP11-204M4.2, GIMAP8, OLFM4, ZNF701, GPR15LG, TMEM258, FAM25A, ZDHHC20, GJB6, RAET1L, NUS1, SHQ1, FRMD4A, LINC00674, RPS4Y1, ANO5, CUL5, RP11-248C1.3, DPH3,
CSNK2A3, RP11-212P7.1, FAM238B, RP11-497H16.7, CARD11, RP11-453E17.3, ENTPD3, DAAM2, ADGRL3, TSGA13, SCN3A, SYNPO2L, KIAA1549L, MICAL2, CGNL1, MISFA, SPTLC1P1, FUT4, ZFP30, TMEM98, UBE2L5, RNASE7, OVOL1, ZNF585A, ZNF569
